Organism: Homo sapiens
Source: miEAA, miRBase Seed family mature

microRNAs (1):
hsa-miR-596

microRNA set: AGCCUGC
